ZNF100 (zinc finger protein 100)
Homo sapiens, ChEA3 tissue library, circulatory

Content: genes co-expressed with the factor in samples of this tissue

Co-expressed genes (300):
XRCC2, ODF2L, CFAP221, PCDHA4, ZNF708, PATE4, RP11-153M7.3, HTN1, POU5F2, HUNK, C4orf36, SPATA6L, PPP5D1P, CCDC169, ZNF680, RP11-646I6.3, L2HGDH, SERPINA10, AP002962.1, INO80D, ATP10B, CYSLTR1, TVP23A, ACSM2A, PRRG4,
FAM241A, ZC3H11D, OPHN1, LRRTM2, GALR1, CYP46A1, DRC8, TRAPPC3L, ZNF714, B3GAT1, ORC4, EPPIN, TMEM236, ZNF431, RASEF, ZNF675, MMS22L, EFCAB3, ZNF347, OLA1P3, GADL1, ABO, ZDHHC15, SFT2D2, FAM47E,
BLOC1S6, SGK3, TMC2, RDH16, FAM153B, SHISA9, AP3B2, INSYN2A, ADH4, CD38, FAM221A, C2orf81, NXNL2, RPAP2, FTO, CFL1P1, NPAP1, MTRFR, PRDM14, DDHD1, RP11-749H20.3, REL, ZNF791, KPNA5, NOPCHAP1,
PARP15, CFAP92, NEDD4, AC073333.1, LYRM7, ACBD7, GCSAML, SFXN2, CTD-2554C21.2, RP5-1000K24.2, PDE6A, TPRXL, UGT1A1, GLB1L3, SPDYE5, TMEM212, KLRD1, ADAM32, MGAT4C, ZNF506, DLEU1, APOL4, ZNF529, TPH2, CCDC30,
SACK1F, LECT2, CIMIP5, ANKLE1, KLF8, RP11-455G16.1, WDPCP, FGF13, POU2F1, MIPOL1, POC1B, TCEANC2, CCDC122, KCNV1, USF3, GTF2IP7, CYB5R5, DELEC1, PUS7L, PTBP2, DYNAP, ACSBG1, C12orf76, IGFL4, MRPL42,
SLC71A3P, SREK1, PGBD2, ZNF562, ZNF37A, OR7D2, SLFN12L, KCNJ13, RP11-47I22.4, HTN3, ABHD12B, CCDC171, ZNF445, PDS5B, ATP9B, EYS, ARID1B, CFAP69, MTO1, FAR2P2, CCDC125, SSBP2, STK3, ANKRD20A19P, AGO3,
CDKL5, NIBAN3, ADGRE2, ZNF383, TYW5, TLL2, ZNF8, RP11-64D22.1, FSIP2, ZNF793, GLIPR1L2, ALG10B, ZNF480, C2orf92, EFCAB5, RGMA, RP11-226E21.4, ZBTB20, HELB, GOLGA2P5, CHRNA7, CFAP54, TRDMT1, SCART1, AKR1B15,
ZNF43, RP11-169L17.3, SPTLC3, PTGR2, ARHGAP15, PHC3, INTS6, PGM5P2, ZNF154, CTDSPL2, ZNF440, MORC4, RP11-44F14.1, LCLAT1, TEX35, SBSPON, CYP4F11, ADCY2, ARID2, KIAA1328, RP11-9J18.1, SZT2, GYG2P1, ZNF670-ZNF695, BMS1P1,
TENT2, TMEM45A, SNX29P2, NFAT5, C2CD3, SAG, NUDT16L2P, RP11-648O15.1, RP11-381O7.3, ZNF429, CLLU1, GPR82, ZNF765, LHFPL5, CLMN, LRRC25, RBMS1, ZNF774, INO80C, CFLAR, RP11-453N18.1, KRABD5, RP11-307A17.2, SYT15, NLGN4X,
MED28, CLN5, ZEB2, TEX9, EMSY, SHPRH, PCDH15, DGKH, CLEC4E, RP11-15J10.8, GNAL, SPDYE16, GPR155, ATAD2B, MUC20, RP11-1023L17.1, SMIM8, DIP2C-AS1, ZFP14, TAS2R64P, ACSM2B, MRE11, RP11-33B1.1, KIR3DX1, KANSL1L,
HTRA4, SCAF11, SPATA6, STK33, SMAD2, NFIA, TBC1D8B, CCP110, HLA-L, TTC34, CYB5R4, UNC13C, SCLT1, PRDM5, A2M, TTC7B, ASB4, XKR4, AC008072.1, HAPSTR1, INTU, SLC27A5, FMR1, KIAA0825, UNC80,
GAS7, CCDC200, RPS6KA5, PDE12, DHX36, N4BP2L2, FAM228B, NUFIP2, LCOR, ZNRF2, CATSPER2, AEBP2, CRLF3, ASB3, GRAMD4P3, HLA-DQA1, TIGD1, B4GALNT2, SUCLG2P4, EFCAB6, AC092881.1, AC109486.1, ZNF207, FRK, FCRL5
